Organism: Danio rerio
Source: Gene Ontology annotations
Aspect: biological process
Evidence codes: IBA biological aspect of ancestor; ISS sequence or structural similarity

Genes annotated directly (3):
- bms1 (BMS1 ribosome biogenesis factor): involved in, IBA
- sde2 (SDE2 telomere maintenance homolog (S. pombe)): involved in, ISS
- tsr1 (TSR1 ribosome maturation factor): involved in, IBA

Further genes annotated to more specific terms (8):
- fbxw11a (F-box and WD repeat domain containing 11a)
- rrp9 (ribosomal RNA processing 9, U3 small nucleolar RNA binding protein)
- pdcd11 (programmed cell death 11)
- nol9 (nucleolar protein 9)
- kri1 (KRI1 homolog)
- noc4l (nucleolar complex associated 4 homolog)
- rps21 (ribosomal protein S21)
- utp23 (UTP23 small subunit processome component)

GO term: endonucleolytic cleavage of tricistronic rRNA transcript (SSU-rRNA, 5.8S rRNA, LSU-rRNA)
Endonucleolytic cleavage of a pre-rRNA molecule originally produced as a tricistronic rRNA transcript that contains the Small SubUnit (SSU) rRNA, the 5.8S rRNA, and the Large SubUnit (LSU) rRNA, in that order, from 5' to 3' along the primary transcript. Primary ribosomal RNA transcripts with three genes, in this order, are produced in the nuclei of many eukaryotic species, including S. cerevisiae.
Identifier: GO:0000479
Parent terms: is a rRNA processing
Child terms with annotated genes: endonucleolytic cleavage in ITS1 to separate SSU-rRNA from 5.8S rRNA and LSU-rRNA from tricistronic rRNA transcript (SSU-rRNA, 5.8S rRNA, LSU-rRNA) (4); cleavage in ITS2 between 5.8S rRNA and LSU-rRNA of tricistronic rRNA transcript (SSU-rRNA, 5.8S rRNA, LSU-rRNA) (1); endonucleolytic cleavage to generate mature 3'-end of SSU-rRNA from (SSU-rRNA, 5.8S rRNA, LSU-rRNA) (1); endonucleolytic cleavage to generate mature 5'-end of SSU-rRNA from (SSU-rRNA, 5.8S rRNA, LSU-rRNA) (1); endonucleolytic cleavage in 5'-ETS of tricistronic rRNA transcript (SSU-rRNA, 5.8S rRNA, LSU-rRNA) (2)
